# regulation of actin filament-based process

Organism: Homo sapiens
Source: miEAA, miRPathDB GO Biological process mature

microRNAs (28):
- hsa-miR-146a-5p
- hsa-miR-448
- hsa-miR-30c-5p
- hsa-miR-1-3p
- hsa-miR-223-3p
- hsa-miR-27a-3p
- hsa-miR-126-3p
- hsa-miR-21-5p
- hsa-miR-199a-5p
- hsa-miR-663a
- hsa-miR-130a-3p
- hsa-miR-574-3p
- hsa-miR-145-5p
- hsa-miR-144-5p
- hsa-miR-18a-5p
- hsa-miR-31-5p
- hsa-miR-133b
- hsa-miR-133a-3p
- hsa-miR-9-5p
- hsa-miR-625-3p
- hsa-miR-206
- hsa-miR-200c-3p
- hsa-miR-190a-3p
- hsa-miR-29b-3p
- hsa-miR-34a-5p
- hsa-miR-200b-3p
- hsa-miR-221-3p
- hsa-miR-329-3p
